Set: Ichthyosis hystrix Curth Macklin type
Species: Homo sapiens
Database: Enrichr library Rare Diseases AutoRIF ARCHS4 Predictions
Set type: genes associated with a disease
Resource: https://amp.pharm.mssm.edu/geneshot/

Genes (200):
ELOVL3, KPLCE, ALOXE3, CDC42BPG, CALML3, PSORS1C2, CDHR1, WFDC5, PI3, SERPINA12, ZNF750, GSDMA, IRF6, DEFB4A, PPP1R13L, ANXA8L1, LCE2C, CASP14, PNLIPRP3, DUOX1, KRT16, LCE1C, CAPNS2, SULT2B1, IL36G,
HR, TCHH, DCD, CTC-518B2.8, GRHL3, FERMT1, ANXA8, ACSBG1, LYPD3, CDH3, KRT10, TNS4, TMEM40, ALOX15B, NIPAL1, ANKRD35, GJB2, LGALS7B, SDC1, HES2, FOXN1, CLDN1, TP63, KRT15, SERPINB5,
LCE2B, NECTIN1, RDH12, LCE5A, KRT25, CXCL14, SPRR2A, CYP46A1, A2ML1, SFN, DSC1, ALOX12B, SPRR2B, CLCA2, KRT79, COL17A1, KRT71, KRT27, IL37, PSAPL1, LGALS7, SACK1G, PERP, DSG3, CYP4F22,
KLK7, TGM1, KPRP, S100A7, PROM2, IFFO2, ADGRF4, LORICRIN, CERS3, KLK8, ALDH3B2, CLTB, SEC14L6, KRT2, SPINK5, LAD1, PLCH2, PLA2G4E, CALML5, EPHB6, AADACL3, CST6, KRT77, KRT14, S100A7A,
DMKN, FAT2, FGFBP1, S100A14, SLC10A6, PGLYRP3, CD207, GSDMC, KRT17, SPTBN2, SERPINB4, SACK1C, SPRR2E, CTNNBIP1, SPRR1B, PTHLH, JUP, DEFB4B, POF1B, KRT1, SCEL, EPHX3, LCE2D, FLG2, SACK1B,
AHNAK2, CRYBG2, FLG, KRT6B, KLK5, KLF5, DSC2, KCNK7, PPL, PLA2G4D, TRIM29, PKP3, SPRR1A, GJB6, LCE1E, SLURP1, SDR9C7, PLA2G2F, AQP3, KRT6A, EVPL, ARHGEF37, KRTDAP, CWH43, CSTA,
DGAT2L6, PITPNM3, AWAT2, PPP2R2C, PGLYRP4, GPR87, LCE1F, BPIFC, PM20D1, RAPGEFL1, SERPINB12, DUOXA1, IL20RB, SPRR2F, LCE2A, LY6G6C, LCE3D, ARHGEF4, LCE6A, NCCRP1, AADACL2, KRT6C, LCE1A, LY6D, GJB3,
ABCA12, IL36RN, DSC3, PKP1, ASPRV1, GLTP, GJB5, RP1-20N18.10, SLC39A2, IVL, DSG1, TINCR, SBSN, SERPINB13, KLK10, KRT75, SPRR2G, GJB4, DSP, PLA2G4F, CARD18, LCE1B, SPRR2D, CDSN, SPRR4
